Disease: Joubert syndrome 9
Species: Danio rerio
Database: Alliance of Genome Resources disease annotations
Description: A Joubert syndrome that has material basis in homozygous or compound heterozygous mutation in the CC2D2A gene on chromosome 4p15.
Identifier: DOID:0111004
Synonyms: JBTS9
Parent terms: is a Joubert syndrome; is a digenic disease; is a intellectual disability; is a kidney disease; is a Eye Abnormalities
Evidence codes: IEA electronic annotation

Associated genes (1):
- cc2d2a (coiled-coil and C2 domain containing 2A): implicated via orthology, IEA based on CC2D2A (Hsa)
